microRNA set: Dnajc1
Species: Mus musculus
Database: miEAA, miRTarBase mature

microRNAs (7):
mmu-miR-741-3p, mmu-miR-10b-5p, mmu-let-7b-5p, mmu-miR-339-5p, mmu-miR-10a-5p, mmu-miR-875-3p, mmu-miR-706
